# ADP phosphatase activity

Organism: Candida parapsilosis CDC317
Source: Gene Ontology annotations
Aspect: molecular function
Evidence codes: IEA electronic annotation

Catalysis of the reaction: ADP + H2O = AMP + phosphate + H+.

Genes annotated directly (2):
- CPAR2_401910 (apyrase): enables, IEA
- GDA1 (guanosine diphosphatase): enables, IEA

Identifier: GO:0043262
Synonyms: adenosine-diphosphatase activity
Parent terms: is a nucleoside diphosphate phosphatase activity
